microRNA set: protein K33-linked ubiquitination (GO:1990390)
Species: Homo sapiens
Database: miEAA, GO Annotations indirect mature

microRNAs (81):
hsa-let-7a-5p, hsa-let-7b-5p, hsa-let-7c-5p, hsa-let-7d-5p, hsa-let-7e-5p, hsa-let-7f-5p, hsa-let-7g-5p, hsa-let-7i-5p, hsa-miR-100-3p, hsa-miR-106b-5p, hsa-miR-1200, hsa-miR-1256, hsa-miR-125a-3p, hsa-miR-1294, hsa-miR-135b-3p, hsa-miR-141-3p, hsa-miR-1470, hsa-miR-148b-5p, hsa-miR-17-5p, hsa-miR-192-3p, hsa-miR-193b-3p, hsa-miR-19a-3p, hsa-miR-19b-3p, hsa-miR-200a-3p, hsa-miR-200b-3p,
hsa-miR-200c-3p, hsa-miR-202-3p, hsa-miR-20a-5p, hsa-miR-20b-5p, hsa-miR-302c-5p, hsa-miR-3168, hsa-miR-33b-3p, hsa-miR-3665, hsa-miR-3667-3p, hsa-miR-371a-3p, hsa-miR-371b-3p, hsa-miR-378a-5p, hsa-miR-3910, hsa-miR-4279, hsa-miR-429, hsa-miR-431-5p, hsa-miR-4317, hsa-miR-4458, hsa-miR-4469, hsa-miR-4500, hsa-miR-4504, hsa-miR-4635, hsa-miR-4662a-5p, hsa-miR-4667-3p, hsa-miR-4691-5p,
hsa-miR-4695-5p, hsa-miR-4709-3p, hsa-miR-4710, hsa-miR-495-3p, hsa-miR-497-3p, hsa-miR-511-5p, hsa-miR-515-3p, hsa-miR-516a-3p, hsa-miR-516b-3p, hsa-miR-519d-3p, hsa-miR-519e-3p, hsa-miR-548b-3p, hsa-miR-5584-3p, hsa-miR-5680, hsa-miR-5688, hsa-miR-5692a, hsa-miR-6081, hsa-miR-6507-3p, hsa-miR-6508-5p, hsa-miR-6734-3p, hsa-miR-6749-3p, hsa-miR-6792-3p, hsa-miR-6800-5p, hsa-miR-6874-3p, hsa-miR-7-1-3p,
hsa-miR-7-2-3p, hsa-miR-7162-5p, hsa-miR-8067, hsa-miR-8078, hsa-miR-93-5p, hsa-miR-98-5p
